THOC5
Homo sapiens, miEAA, miRTarBase mature

microRNAs (39):
- hsa-let-7b-5p
- hsa-let-7f-5p
- hsa-miR-1227-3p
- hsa-miR-186-5p
- hsa-miR-1972
- hsa-miR-30a-3p
- hsa-miR-3116
- hsa-miR-3652
- hsa-miR-3690
- hsa-miR-4252
- hsa-miR-4430
- hsa-miR-4505
- hsa-miR-4638-3p
- hsa-miR-4650-5p
- hsa-miR-4740-3p
- hsa-miR-4793-3p
- hsa-miR-508-5p
- hsa-miR-5089-5p
- hsa-miR-510-5p
- hsa-miR-517a-3p
- hsa-miR-517b-3p
- hsa-miR-517c-3p
- hsa-miR-5787
- hsa-miR-615-3p
- hsa-miR-619-5p
- hsa-miR-6501-3p
- hsa-miR-6504-3p
- hsa-miR-6506-5p
- hsa-miR-6512-3p
- hsa-miR-6720-5p
- hsa-miR-6778-3p
- hsa-miR-6807-5p
- hsa-miR-6842-3p
- hsa-miR-6849-3p
- hsa-miR-6863
- hsa-miR-7151-3p
- hsa-miR-766-3p
- hsa-miR-7703
- hsa-miR-98-5p
